Organism: Homo sapiens
Source: Harmonizome dataset PFOCR Pathway Figure Associations 2024
Set type: pathway
Association: protein-pathway associations extracted from figures in published literature
Measurement: association by literature curation

Genes (8):
IRF3, IRF7, MAPKAP1, MAVS, MYD88, TLR2, TLR3, TLR9

Gene set: PMC3185509__F1
Activation of antiviral and proinflammatory responses during HSV infections (Pathway Figure Optical Character Recognition, )
Study: PMC3185509
Link: https://pfocr.wikipathways.org/figures/PMC3185509__F1.html
